Set: Glycosuria
Species: Homo sapiens
Database: Harmonizome dataset CTD Gene-Disease Associations
Description: An increased concentration of glucose in the urine. (Human Phenotype Ontology, HP_0003076)
Link: http://ctdbase.org/detail.go?type=disease&acc=MESH:D006029
Set type: disease
Association: gene-disease associations by manual literature curation
Measurement: association by literature curation

Genes (545):
CASP3, TNF, BCL2, CAT, CCL2, EDN1, CASP9, IL6, CYP3A4, ABCC2, IL1B, BAX, RELA, IFNG, TGFB1, HSPE1, TP53, NOS2, SOD2, GSR, MYH7, SERPINE1, GPX1, VIM, CLU,
IL10, GSTP1, SPP1, TIMP1, MGMT, ABCB1, NR3C1, VCAM1, REN, PPARG, CYP1A2, HMOX1, FOS, STAT3, NPPB, BCL2L1, SOD1, ABCC1, VEGFA, MPO, ICAM1, CYP1A1, CXCL1, CYP2E1, OGDH,
GADD45A, HSPB1, COL1A1, ALDH2, PTGS2, CDKN1A, GSTM1, G6PC1, CYCS, CYP2D6, APP, PCNA, HSPD1, EGR1, GSTT1, CYP2C9, JUN, APEX1, CYBB, HSPA8, CYP3A5, DDIT3, PPARA, GPX3, CYP2B6,
PPARGC1A, ALDH1A1, ALB, MDM2, AKT1, TRIB3, CDK4, APOA4, CPT1A, POR, CXCL10, CYP1B1, SLC22A1, ACADM, CTSD, NFKB1, HSP90AA1, IFNGR1, MAPK3, EPHX1, SLC2A2, FAS, IGFBP5, IL1A, CCND1,
ABCA1, NR1I2, MTHFD2, PARP1, GSTM2, IGF1, GPAM, CCN2, AGT, ANXA5, APOA1, APOB, G6PD, ABCC3, CYP2C19, FYN, APOE, NOS3, SLC22A7, PTHLH, NPPA, KRT8, CASP8, AKR1A1, ANXA1,
ACHE, MGST1, NQO1, TGFB2, CDKN1B, NFKBIA, MSH2, ABCG2, SGK1, PCK1, LPL, HSPA1A, IGFBP1, GSTM3, IHH, MAPK1, S100A6, UGT1A6, AHR, MYC, GSTA2, DLD, OCLN, NOX4, B2M,
HIF1A, CYP7A1, IL2, ABCC4, BGLAP, GSTA4, FLT1, UGT1A1, CTSL, ABCB4, UGT1A3, HMOX2, AVP, EGR2, RASA3, POMC, SPARC, CES2, LGALS3, SLC22A2, GSK3B, CALR, BNIP3, RPSA, PKM,
CYP4A11, GPX2, EPO, THBS1, TLR4, CYBA, GLRX, FASLG, GADD45B, PRDX1, ACSL1, ABCC6, MYL2, IER3, RRM2, ANGPTL4, ITGAM, RAD50, UGT1A9, HSPA5, STAR, TAT, CCNB1, H4C16, HSPA1B,
SERPINC1, HAVCR1, TH, EIF4EBP1, HCK, TNFSF10, SELE, GSTO1, HADH, MMP13, SERPINA6, EIF3A, CDC42, ENO1, AKR1B1, MAP2K6, PTP4A1, MEF2A, ACTA2, HSD17B4, LCN2, HGF, MCM5, GCLC, DNAJA1,
IFI30, PRL, ATM, CYP7B1, SUCLG1, SHMT2, UNG, SLC22A5, SERPINA1, IGF1R, RRAS2, GCK, ACE, FABP4, CDK2, FGB, ATF3, FN1, MAPK14, CREM, CXCL12, NFE2L2, PLS3, CROT, CITED2,
DNAJB6, BDNF, MCM2, ASH1L, CREB1, INS, CEBPA, HSP90AB1, GPX4, MT1A, INSR, MT1G, FMO1, KDR, PRLR, HADHB, PDIA3, HMGCS2, PSMB1, SLC22A6, BMP2, CYP2C8, FOXO3, LEP, SLC39A8,
CXCL2, FSHB, BMAL1, GAMT, CXCL8, MKI67, SLC2A1, PPP2CA, CDKN2A, JUND, MMP1, MAPK8, MAP2K3, CD36, TXN2, MOCS1, HECA, HSPA9, IL18, TOP2A, SULT1A1, TGFBR2, SORD, BAD, ATP2A2,
LDHA, TNFAIP3, TNFSF11, GJA1, DAB2, ETS2, TFRC, ANXA2, EPHX2, ADRB1, SDHA, CEBPB, KNG1, RAC1, XIAP, DUSP6, TCF7, FABP1, CCNG1, LCAT, ASNS, HPRT1, GH1, PCYT1A, LRPAP1,
RB1, VAV2, IRS1, GBP2, PON2, LY6D, CD74, CST3, UBC, CDH1, GSTA1, CPT2, EDNRB, PDIA4, LHB, MAP3K12, MGAT2, BAK1, S100A10, ESR1, MAOA, EMP1, RAN, PARD3, SERPINB1,
ADAMTS1, PTGS1, MAPK9, NUPR1, PDIA6, CRYAB, ZAP70, GALM, IKBKB, GSTM5, CCNA2, KITLG, EP300, CCND2, GPNMB, PLG, E2F1, NR1I3, CCT7, UBE2H, IFITM2, CTSB, LDHB, HMGCR, TMEM69,
TXNRD1, ATF4, UBE2D2, SPINK1, PPP3CB, ID2, PER2, EEF1A1, PKLR, GPT, MARCKS, GUSB, C3, UBE2N, TF, CSF2, CD14, TARS2, NR3C2, MAP3K5, COX7C, JAK1, NISCH, BAAT, DMAC2L,
TIMP2, FST, CYP2A6, ACO2, ADCY7, HDAC3, CD4, SP3, CP, ST13, GHR, CASP1, MPG, HLA-F, CDK1, GFAP, FADS2, GSTA5, CYP24A1, CCL5, IL4, GZMB, HDAC1, SMAD2, HTRA2,
ACAA1, AKR7A3, GSN, KLF4, NOS1, ARHGDIB, TM4SF1, PSMC3, IL2RA, GM2A, COQ4, ALDOA, SLC22A12, RAF1, KAT2B, MGP, MT2A, DNAJB9, RXRA, PC, FZD2, LAMB1, PRDX6, ILK, VDAC2,
GGT1, CDH2, ZFP36, MAP1LC3B, DCXR, CALCA, PRKCA, PGK1, CBR1, NELFA, AURKB, ATP6V1A, CYB5A, TNFRSF12A, RHOB, CASP7, ITGB2, HSD3B1, NPHS1, CSRP3, BCL2L2, MX2, CRP, SLC16A1, CCNE2,
ALAS1, NGF, CASP12, PIGC, HSD17B10, ALAD, BMP4, TPM1, PTGIS, ANKRD1, JUNB, CFTR, BTG3, USP2, UBE2R2, TCEA1, GAPDH, PDK4, GDF15, PON1, H2AX, TJP1, KLF6, PDGFA, MIF,
FBLN1, LMCD1, TRADD, MYF5, CREBBP, STAT1, CSRP1, CLK1, CASP2, BAG1, ATG3, BDKRB1, GNAI2, ANGPT1, PLTP, CPE, PSMB9, SREBF1, HSPH1, BACE1, LCK, GEM, TMSB10, OGG1, CELA2A,
KIDINS220, TEK, COPS4, HUS1, CASP6, GLUL, RAD51, PNP, RND1, SLC25A20, PTMA, ADIPOQ, APAF1, HSD11B2, DUSP1, MET, S1PR1, NEDD4L, RARA, BBC3
